microRNA set: RNA polymerase III type 2 promoter sequence-specific DNA binding (GO:0001003)
Species: Homo sapiens
Database: miEAA, GO Annotations indirect mature

microRNAs (31):
hsa-let-7a-5p hsa-let-7c-5p hsa-miR-100-5p hsa-miR-101-3p hsa-miR-124-3p hsa-miR-125a-5p hsa-miR-128-3p hsa-miR-144-3p hsa-miR-155-5p hsa-miR-16-5p hsa-miR-181b-5p hsa-miR-193a-5p hsa-miR-196b-5p hsa-miR-199a-3p hsa-miR-218-5p hsa-miR-222-3p hsa-miR-224-5p hsa-miR-27a-3p hsa-miR-27b-3p hsa-miR-3188 hsa-miR-373-3p hsa-miR-484 hsa-miR-496 hsa-miR-497-5p hsa-miR-520c-3p
hsa-miR-652-3p hsa-miR-7-5p hsa-miR-744-5p hsa-miR-877-3p hsa-miR-99a-5p hsa-miR-99b-5p
